Transcription factor: FEV (FEV transcription factor, ETS family member)
Species: Homo sapiens
Database: ChEA3 tissue library, prostate
Content: genes co-expressed with the factor in samples of this tissue

Co-expressed genes (300):
IHH, CD207, CRYBA2, ECEL1, MRPS18AP1, CIB4, DMRTC2, GMPPA, XXCOS-LUCA11.5, ANKRD53, CREB3L4, NRADDP, OR7E91P, ABCG5, CIMIP2C, FTOP1, RFX8, TNN, GPR45, KRT8P15, CLEC4F, NDUFAF4P3, RP11-29H23.6, CAMK1, OXER1,
UCN, ADGRF3, AC009948.7, ASPRV1, RP11-290P14.2, ESPNL, OR2L13, SLC6A1, RP11-488L18.3, TMEM37, AC013267.1, RP4-612B18.3, ZPBP2, MTND5P25, PDIA5, RPL23AP24, AL513523.1, AL513523.2, RP11-195C7.3, HYAL1, TMEM150A, LYG1, AC097359.2, SLC23A3, RPSAP18,
RP11-724O16.1, GCKR, CTDSP1, RPL39P18, GORASP1, TACR1, HSD17B7P1, VAX2, TSPAN1, MTND5P27, RP11-111H13.1, FAHD2CP, DNAJC19P5, CCR3, MED28P3, HMGB1P31, RPL12P44, MAP3K19, AC017028.1, RP11-694I15.7, TIMM8AP1, RP11-512G4.1, AC006011.4, CFAP65, EIF2B4,
TMEM214, CYS1, MLPH, CATSPERE, METAP1D, FAM78B, TPMTP2, NOSTRIN, CXCR2P1, RPSAP16, HOXD1, RP11-401N16.2, TMEM42, NECAP1P2, CFAP90, FMO3, SPATA31H1, CACNA2D2, CD34, COLQ, HOXD4, DAP3P1, PJVK, CROCC2, OR2M1P,
AC006461.2, AC125238.3, VIPR1, LCE5A, GJB1, MTND5P8, ASS1P2, ICOS, CYP4F60P, GS1-304P7.1, RAMP3, RP11-348H3.2, CPO, SNX25P1, LYG2, FCRLA, CX3CR1, TRIM67, HMGB1P3, RP11-365O16.5, RP11-379B18.1, FAM177B, UROC1, CDH9, GJC2,
TNFAIP6, AC093162.5, CDK15, FMOD, GALNTL6, NONOP2, FRZB, RP11-565J7.1, DRC1, AL450992.6, HOXD3, POMC, TMEM198, EEF1B2P7, HSD3BP2, SELP, AC110299.5, PNKD, RP11-562I5.1, WBP1, RP11-95I19.1, VSTM1, GPR55, RBM44, CTD-2012J19.2,
RP11-585F1.6, PFN4, COL6A4P2, SLC22A14, KLHDC8A, AXDND1, CCR5, MPZ, MYL6BP1, MTND3P17, ERICH2, SLAMF1, ABHD14A, TMEM81, SAP18P3, AC092664.1, VIT, CDKL4, ZAP70, GSTM3P2, RP4-800M22.2, CFAP210, GPR62, CYB561D2, RPS7P10,
PRLH, RP11-27M5.1, M1AP, SAXO5, KCNK2, NLRC4, HNRNPA1P59, AC067940.1, AC012512.1, EFHD1, ATP5MC1P3, RP5-935K16.2, SLC66A3, RP11-479F13.1, RAB6C-AS1, AC109829.1, MTATP6P26, LIPT1, SIX2, PTH1R, DNASE1L3, VPS26BP1, AC108463.2, RP11-974F13.1, MARCHF11,
WDR64, RPL36AP13, CTSK, CCRL2, AC105402.3, DUTP6, SNORC, RPS7P1, RP11-608O8.2, ZMYND10, AMT, GPR75-ASB3, TMEM89, PGBD4P8, SNTG2, MATN3, EMCN, RP11-115L11.1, TACC1P1, PDCL3P6, CRELD1, TSTD1, RP11-382D8.3, POU5F1P6, MTCO3P43,
CTLA4, AC016700.6, OR2T8, RUFY4, AC073069.2, TUBA4B, RPL23AP32, BGLAP, RPL32, CDK4P1, HLX, AC090958.1, ANKRD36BP1, RPL15P3, MGARP, SLC40A1, DNPEP, ACVR1C, FAM228A, COX6CP7, HAPLN2, ERFE, PLA2G2A, MAP10, AC004453.8,
RP11-690I21.1, MIA, RP11-466F5.4, AC094019.4, MTND3P2, DOK1, TMEM169, MTND6P3, UBE2FP1, EFHB, YIPF1, RP11-673E1.3, SYT3, DNASE2B, AP000705.8, SS18L2, CLK1, TTC21A, MGST2, C2orf15, RP11-122G18.7, RP11-341N2.5, IQSEC1, AC013264.1, NDUFA3P3,
RPSAP26, TAF7L, RP13-685P2.7, AC008171.1, ARHGEF33, TESK2, RP11-426K3.1, NTSR2, SLC9C2, RP11-175B9.2, IL18RAP, ADCY10, SLC10A4, ZCWPW2, NKAIN1, RP11-132A1.6, EEF1A1P25, ZNF502, ZNF501, FCF1P2, UBE2E3, PREB, CTD-2248H3.1, PRRT3, GGT1
